Organism: Mus musculus
Source: miEAA, miRTarBase mature

microRNAs (13):
mmu-miR-297b-3p, mmu-miR-33-5p, mmu-miR-335-3p, mmu-miR-34b-5p, mmu-miR-466a-3p, mmu-miR-466d-3p, mmu-miR-466e-3p, mmu-miR-466n-3p, mmu-miR-467f, mmu-miR-467g, mmu-miR-669m-3p, mmu-miR-743a-3p, mmu-miR-743b-3p

microRNA set: Arid2
